ZFP69B (ZFP69 zinc finger protein B)
Homo sapiens, ChEA3 tissue library, hematopoietic

Content: genes co-expressed with the factor in samples of this tissue

Co-expressed genes (300):
RP11-49P4.7, LL0XNC01-116E7.4, ZNF248, RP11-707G14.8, RP11-320L11.2, AC109829.1, CXCL17, SPAM1, CDH9, FARP2, RP11-195E2.1, CHCHD4P2, RP11-262H14.11, ZCCHC14, EIF4EP4, EEIG2, RP11-204M4.2, RP11-298A10.1, RP11-466F5.4, WASHC5, PDIA3P1, ALG1L8P, CREB3L2, WASHC2FP, SLC9A5,
RP11-666O2.4, PORCN, RP11-98D18.7, VN1R20P, VN1R108P, TTLL7, SSC4D, RPL12P28, KBTBD11-OT1, CTD-2008P7.5, RP1-34B20.4, CLTRN, RP11-83M16.4, GLI1, RP11-560B16.5, RRM2P3, HDAC1P2, IFITM5, RP11-124D2.1, ZNF90P2, RP11-119D9.4, CTD-2613O8.1, AC013269.5, AC016831.3, RP11-350E12.6,
RP11-12D5.4, RP11-467N20.11, AJ239321.3, RP11-775A1.2, TBC1D3P6, UNC93B8, UBQLN4P2, RP4-631H13.5, IQCF5, ANKRD60, GPR42, RPSAP68, OR5A1, OR52E8, RP11-96K14.1, RP11-726G23.6, RP11-6F2.3, GPR162, CA5AP1, AC011742.3, RP11-382M14.1, RP11-60C6.8, OR5AM1P, OR5G4P, FDPSP5,
RPL34P22, ITPKB, PTPN22, RP11-844P9.4, SYNJ2, NT5C3A, SPINT3, HLA-DPB2, OR52J3, ANKRD44, RCBTB2P1, CD164, DRC4, FFAR3, OR2V1, RP11-732A19.1, HOPX, RP11-697N18.1, RPL7L1P3, RP11-229P13.27, HEYL, MMP28, RP11-578F21.3, CPED1, POGLUT2,
NTAN1P2, CYCSP35, RP11-221H10.2, PDCD2, NPY4R, SLC9A3P2, AC007560.1, VN1R104P, NCOA7, ARHGAP6, ANO5, PCDHGA12, HOXA2, ZFYVE9, OR51B4, PDCL3P7, TAF2, QTMAN, POLR2CP1, RP4-803A2.2, SLC24A5, GARIN1B, RP11-747H12.5, LRRC37A16P, ABCB10P4,
PRR3, SYNJ1, TSTD3P, FER, MTCO1P17, OXNAD1, SUV39H1, TBP, PIANP, KRI1, UBR3, RP11-215A19.2, RP11-1275J23.3, HJV, ZFYVE9P1, HSPE1P12, AC144838.3, RP11-30H9.1, HTR6, LY75, NDP, PDZRN4, CENPA, KRT24, ERICH2,
HNRNPA3, PFN1P6, CCDC162P, RP11-14I2.2, RBMXL3, RP11-72K17.2, SDCBP2P1, RP11-441G8.1, MT1P1, GPRIN2, CNMD, ANGEL1, KRT8P30, OR2A42, OR8G3, RP11-616L12.4, SH3BGR, URAHP, DCAF13P2, CTC-278L1.1, ALDH1A2, RP11-944L7.6, AC012512.1, PRB2, RP11-564D11.3,
POP7, RBMXL2, SETP4, OR51H1, RASSF8, STAMBPL1, CANX, RMND1, CT47A12, RHOXF2, PAICSP3, MROH5, RP11-242C24.3, OR11G2, FDPSP8, NPY4R2, ARMC1, CCDC197, RPL23AP47, GGTLC5P, FDPSP1, OFD1P1Y, RP13-16H11.9, RFPL4B, COLGALT2,
UBFD1, AWAT2, RP11-609L3.1, HMGB3P5, STIP1, RPL5P20, GAGE12F, GAGE12G, RP11-59K5.1, GAGE13, ODC1, KRT12, SLC6A6P1, VCL, ABCD1P2, WBP1LP2, KRASP1, PDYN, OR8G5, MTM1, ASNS, MMRN1, RP5-1174J21.1, PTER, SULT1C5P,
MFHAS1, GAGE2A, HEMK1, RP11-707M1.7, AC008264.4, IQSEC2, H2BC20P, SLC25A24P2, EFCAB9, GS1-600G8.4, MAGEB1, TAF15, MTNR1A, STX16-NPEPL1, RP11-536P16.5, ASXL2, LOC102724594, SAGE1, RPL21P12, GPR75-ASB3, PRAME, ALG1L15P, TEKT4P2, TIMCC, RPL31P35,
MED8, EEF1A1P41, RPL36AP51, GABRB1, CDK6, ARPC4-TTLL3, ZNF750, RP11-432B6.1, RP11-15K19.2, PAX7, SERBP1, RCN1, RP11-67P15.1, RP11-554D14.2, RARRES2P5, OR51K1P, RP11-760D2.7, MAGEC1, RP5-1052M9.1, PASD1, RP11-797H7.1, ADGRF5P1, PRR13P7, NCOR1P2, DASS-397D15.4,
OR13D2P, MAGEB2, RP11-111E14.2, PSMC1P2, FBXL17, FGF21, GPR143, NOD1, HUWE1, MTMR2, ANP32A, TRIM64FP, AK2, SPMIP3, BEX5, PCGF5, YWHAG, PPM1H, IGHVII-44-2, PIRT, CTBP2P5, RP1-20N18.4, PPDPFL, ATG5, PRB3
